PMC11876530-3214633.f4.pdf-130-ZMAT1_ZMAT1
Homo sapiens, Harmonizome dataset Rummagene Transcription Factor Associations 2026

Study: PMC11876530
Set type: transcription factor
Association: gene-transcription factor associations from automated text-mining of biomedical literature
Measurement: association by text-mining

Genes (44):
ACSL4, AMOT, ATG4A, BCORL1, BEX1, CHRDL1, CUL4B, DCAF12L1, FAM199X, FRMPD3, GPC4, GPRASP2, HPRT1, IL13RA1, LAMP2, MCTS1, MORC4, MORF4L2, MOSPD1, NDUFA1, NKAP, NKRF, NXF3, NXT2, OCRL,
PABIR2, PAK3, PHF6, PLS3, PRPS1, RBM41, SEPTIN6, SLC25A5, STAG2, TCEAL1, TCEAL2, TCEAL5, TENM1, TSC22D3, UBE2A, WDR44, ZBTB33, ZCCHC12, ZDHHC9
